# SKOV3

Organism: Homo sapiens
Source: Harmonizome dataset CCLE Cell Line Gene Expression Profiles
Set type: cell line
Association: gene-cell line associations by differential expression of gene across cell lines
Measurement: gene expression by microarray

High expression (157):
TM6SF2 LOC100506476 SYT15 RESF1 HAPLN4 IDO1 PDXK SC5D SYT16 PAPLN ZFP2 HEXIM1 RIOX1 COX7B2 PRR5L ADAMTSL3 BTBD10 BORCS8 DNM1L PTPRB PTGIS THAP11 UBAP1 AGPS SEPTIN2
LOC100506271 CDH16 COL4A3 TCF24 MFAP3L PCDHA3 TLCD4 ASRGL1 GPR17 ATP8B3 TLE1 SPIN1 IMPA2 KAZN LCMT2 MECOM C8B CHST2 SMAD6 PINK1 ZNF677 NMUR2 CDA PURA ACTN3
TWSG1 DMRT3 OSBPL11 NUDT9 PPP1R1B MAP3K2 PNMA1 HDAC11 YARS2 NUMB M1AP AIG1 CES2 SLC35F6 RWDD3 ARMH4 SNAPC1 DOK7 IGFN1 ITPRIPL2 LOC151760 HGSNAT ADH5 S100A5 MELK
CTNNA1 UBQLNL UGT1A6 NCOA4 C12orf56 IBSP DCAF12L1 WNT7A FTSJ1 NPRL3 KIF6 DCDC2 ESR1 ZNF615 GNG12 ZNF781 CDC42BPB DNAJB13 VPS26A CELSR2 NOSIP SRGAP1 GNE SPIRE1 KRT10-AS1
RASL12 ZMYND11 ANAPC11 PITPNM3 LHX1 PCDHB15 SLC12A3 GDA JMY CRIP2 COL18A1 ZNF626 RNF180 SH3GLB2 NCR2 FSTL3 SEC14L2 TSGA10IP TPRA1 STARD3 C19orf18 GLS ELOA2 TNNT2 ZNF542P
ERBB2 LINC00472 ANKRD10 MSR1 SCOC SRP14 PLEKHA7 PPP2CB NR2C2AP FGF2 FIGN ZSCAN31 EPS8L2 PGAP3 ARHGAP1 CCNA1 ACTN4 SLC22A2 SLC60A2 SUMO3 NKAIN4 POU4F3 NDST1 MYL12A GALT
ACTG1 AMN1 AGPAT4 LIMS1 PTTG1IP SOX17 RXFP1

Low expression (245):
CHUK, ANKFY1, UBE2G1, LOC442028, SMARCC1, C1orf52, LRRFIP2, MLH1, RACGAP1P1, CYB5D2, EIPR1, GARS1, MGC27345, SUFU, VPREB1, EFHB, APTX, CRCP, NECAP1, SIAH3, OR5P3, VAMP2, CMTM2, DNAI3, RSBN1L,
RBM48, DHX33, SCN11A, FOXR2, MIOS, MRM2, ABCB4, HMGCLL1, ZNF282, C7, COA1, GOT1, VPS50, SLC68A1, ZNF394, PTCHD4, ATF7IP, ARGLU1-DT, UGT2B4, DDX56, CCDC89, SHCBP1L, MPZ, ZC3H8, RYR2,
CPSF4, TOMM7, NUDCD3, PCP2, BUD23, RABGGTB, ZNF277, SNX13, PSPH, METTL16, LOC154872, ORC5, GTF2B, TCAIM, CMAS, ING3, SND1, LOC100129617, RPAIN, CRYBB2P1, PRPSAP2, ZNF750, BUD31, GRIN2A, NXF3,
BORCS5, USP42, EXOSC1, GTPBP10, TM4SF20, NUDT19, TP53, BZW2, PPRC1, ATG4A, ATP6V1F, LINC00314, MNT, MXD1, POLR1F, LOC441179, EAF2, ZNF460, EIF3B, SLC10A7, OPRL1, DROSHA, LOC100131691, FAM81B, ADGRF5,
EAF1, AMIGO3, ERC1, GLP2R, AP5Z1, FDXR, HEATR5B, CYCS, LINC00290, WIPI2, LOC157273, LOC340017, LRRC41, MROH9, ZKSCAN5, LOC100130705, HTRA2, CCL25, PMPCB, KMT2E, C1GALT1, STRIP2, TOX3, TBX18, PHF14,
GNAT3, PAH, COL28A1, LETMD1, LOC100506331, ZNHIT1, ATP8B4, SCN9A, TNFSF11, LAG3, SAMD3, DNTTIP2, TRIM63, FEV, NEURL4, BLOC1S2, RP9, GK, INPP5K, CUX2, ABCF2, IQCF2, GFM1, TMED4, NDUFA9,
FIS1, LOC286370, LOC100507165, EBP, MRPS25, ELF5, TAS2R50, SLC43A2, AUTS2, IGLV5-45, SNHG29, ZNF696, TNKS2, RRP12, ELAC2, TRBC2, MCEE, FASTKD4, DLD, DNAJC2, CARS1, IRX1, H2AC4, CCT6A, H2BC13,
KRIT1, SLC17A6, RINT1, LRRC8B, C2CD5, KLHL7, PCDH11X, SLC25A38, AVL9, TOMM40L, P2RY12, SRR, ZFYVE27, OR10H3, GGCT, NCAPD2, SOX11, PDCD11, TYW1, LOC286114, SS18L2, CTNS, NLRP3, ZNF212, SMG7,
IFRD1, SLC6A6, ST7-AS1, CABLES2, FOXK1, PDE8B, RP9P, SPATA22, KCNH8, DUS4L, MACROD1, UNC13C, BAZ1B, NUP42, NOM1, ZAP70, TMEM41A, SNHG20, MINK1, IMPDH2, LRRC40, LINC00324, VENTXP1, CNTN6, LHFPL4,
HOXC5, AKAP9, LRRC7, TMED5, FKBP4, ARHGAP20, SHISA6, LMTK2, ANKRD18A, SFXN2, CCDC196, PPIA, C11orf87, TSR1, PHB2, POP7, ARIH2, AQP4, SLC9A3, ZSCAN25
